Gene set: Minor Salivary Gland Female 60-69
Species: Homo sapiens
Database: Enrichr library GTEx Tissues V8 2023
Set type: genes expressed above or below average in a tissue or tissue sample
Resource: https://gtexportal.org/home/

Up-regulated or higher (100):
ELF3 MLPH KCNK5 RUNX2 PLEKHS1 PANX3 SVOPL ATP6V1C2 PROM1 TGFB2 HTN1 CCL28 CBR3 CXCL17 KRT7 BPIFB6 CHST9 SOX9 ALDH1A3 NKX2-6 PIGR ASCL3 CLDN24 CRACR2A TRPV4
STATH MUC5B CLDN8 MMP27 CRISP3 VTCN1 BPIFB2 AZGP1 PHLDA1 CCDC160 PAX3 TOX3 PLPP2 GALNT4 MUC16 OPRPN GALNT6 TFCP2L1 FOLR1 FDCSP SMR3A LRRC26 SLC4A11 GPRC6A ATP6V1B1
ZG16B ALX1 TMEM63A PIP MUC7 SLITRK6 KCNN4 MMP7 GLYATL2 DNASE2B EHF LOXL4 SCNN1A MPV17L KRT3 SLPI ODAM KRT19 PRR4 MSGN1 TCN1 RUNX1 IRX1 GABRP ANKRD36C
LTF VGLL1 ELF5 ENPP3 IRX2 MUC19 FBN3 AGFG2 LCN2 DEFB1 LHX8 LPO FAM3D SH3BP4 TNN CRACR2B FUT2 CLDN17 ZNF552 NAALADL2 CA13 STK39 OTX1 WFDC2 BARX2
